# Lung v1-L2-Nonclassical Monocyte

Organism: Homo sapiens
Source: Enrichr library Azimuth 2023
Set type: marker genes of a cell type
Resource: https://azimuth.hubmapconsortium.org/

Genes (9):
AIF1, BID, COTL1, CTSS, FCGR3A, LILRB2, LYPD2, NAAA, SPN
